Organism: Caenorhabditis elegans
Source: WormEnrichr library RNAi Phenotypes WormBase 2018
Set type: genes associated with a phenotype

Genes (23):
adt-3, arx-5, clec-4, cnt-1, col-12, col-13, col-54, col-77, F20G2.1, F23H12.3, F28H1.4, F47B3.3, gpx-3, gpx-5, grl-4, irx-1, K01A2.5, nas-38, pqn-36, snb-2, T23B12.5, unc-8, ZC434.9

Gene list: synapse density variant WBPhenotype:0002001
